Structure: Ppd13 neuroblast
Species: Drosophila melanogaster
Database: Alliance of Genome Resources curated wild-type expression
Description: Neuroblast 13 of the dorsal posterior protocerebrum.
Identifier: FBbt:00005939
Parent terms: is a dorsal posterior protocerebral neuroblast

Genes expressed here (1):
- tll (tailless): (embryonic stage 11, in situ reporter) PMID:12835380; (embryonic stage 10, in situ reporter) PMID:12835380
